# phosphatidylinositol 3-kinase complex, class III, type II (GO:0034272)

Organism: Mus musculus
Source: miEAA, GO Annotations indirect mature

microRNAs (3):
mmu-miR-142a-5p, mmu-miR-30e-5p, mmu-miR-17-5p
